Hprt
Mus musculus, miEAA, miRTarBase mature

microRNAs (3):
mmu-miR-19b-3p, mmu-miR-24-3p, mmu-miR-301b-3p
